# dermatan sulfate biosynthesis

Organism: Mus musculus
Source: MouseCyc, ConsensusPathDB

Genes (13):
Chsy3, B3galt6, Xylt1, B3gat1, B4galt7, Dse, Chsy1, Csgalnact1, Chpf, B3gat2, Xylt2, B3gat3, Csgalnact2
